# protein-N(PI)-phosphohistidine-carbohydrate phosphotransferase activity

Organism: Escherichia coli K-12
Source: Gene Ontology annotations
Aspect: molecular function
Evidence codes: IBA biological aspect of ancestor; IEA electronic annotation; NAS non-traceable author statement

Catalysis of the PEP-dependent, phosphoryl transfer-driven transport of substances across a membrane. The transport happens by catalysis of the reaction: protein N-phosphohistidine + sugar(out) = protein histidine + sugar phosphate(in). This differs from primary and secondary active transport in that the solute is modified during transport.

Genes annotated directly (2):
- yadI (putative PTS enzyme IIA component YadI): enables, IBA
- manX (mannose-specific PTS enzyme IIAB component): enables, IEA; IBA

Genes annotated directly: enables, IEA (31):
- cmtA (mannitol-specific PTS enzyme IICB component CmtA)
- malX (PTS enzyme IIBC component MalX)
- chbC (N,N'-diacetylchitobiose-specific PTS enzyme IIC component)
- nagE (N-acetylglucosamine-specific PTS enzyme IIABC component)
- frwD (putative PTS enzyme IIB component FrwD)
- fruA (fructose-specific PTS multiphosphoryl transfer protein FruA)
- mngA (2-O-alpha-mannosyl-D-glycerate specific PTS enzyme II)
- frwB (putative PTS enzyme IIB component FrwB)
- bglF (cryptic beta-glucoside specific PTS enzyme II/BglG kinase/BglG phosphatase)
- ascF (cryptic beta-glucoside specific PTS enzyme IIBC component)
- fryA (putative PTS multiphosphoryl transfer protein FryA)
- chbB (N,N'-diacetylchitobiose-specific PTS enzyme IIB component)
- treB (trehalose-specific PTS enzyme IIBC component)
- glvC (putative PTS enzyme II component GlvC)
- ptsG (glucose-specific PTS enzyme IIBC component)
- fryC (putative PTS enzyme IIC component FryC)
- agaB (cryptic galactosamine-specific PTS enzyme IIB component)
- mtlA (mannitol-specific PTS enzyme IICBA component)
- fryB (putative PTS enzyme IIB component FryB)
- ulaB (L-ascorbate specific PTS enzyme IIB component)
- murP (N-acetylmuramic acid-specific PTS enzyme IICB component/anhydro-N-acetylmuramic acid transporter)
- glvB (putative PTS enzyme II component GlvB)
- srlB (sorbitol-specific PTS enzyme IIA component)
- frwC (putative PTS enzyme IIC component FrwC)
- sgcB (putative PTS enzyme IIB component SgcB)
- agaV (N-acetyl-D-galactosamine specific PTS enzyme IIB component)
- srlE (sorbitol-specific PTS enzyme IIBC1 component)
- frvB (putative PTS enzyme IIBC component FrvB)
- ptsN (phosphotransferase system enzyme IIA(Ntr))
- frvA (putative PTS enzyme IIA component FrvA)
- gatB (galactitol-specific PTS enzyme IIB component)

Complexes and other annotated entities (1):
- N,N'-diacetylchitobiose-specific enzyme II complex: enables, NAS PMID:10913117

Further genes annotated to more specific terms (4):
agaD, fruB, manY, manZ

Identifier: GO:0008982
Synonyms: PEP--sugar phosphotransferase enzyme II activity; protein-Np-phosphohistidine-sugar phosphotransferase activity
Parent terms: is a carbohydrate transmembrane transporter activity; is a phosphotransferase activity, alcohol group as acceptor; is a active transmembrane transporter activity
Child terms with annotated genes: protein-N(PI)-phosphohistidine-mannose phosphotransferase system transporter activity (4); protein-N(PI)-phosphohistidine-mannitol phosphotransferase system transmembrane transporter activity (2); protein-N(PI)-phosphohistidine-fructose phosphotransferase system transporter activity (7); protein-N(PI)-phosphohistidine-N-acetylglucosamine phosphotransferase system transporter activity (1)
